GO term: hippocampal mossy fiber to CA3 synapse
Species: Rattus norvegicus
Database: Gene Ontology annotations
Description: One of the giant synapses that form between the mossy fiber axons of dentate gyrus granule cells and the large complex spines of CA3 pyramidal cells. It consists of a giant bouton known as the mossy fiber expansion, synapsed to the complex, multiheaded spine (thorny excresence) of a CA3 pyramidal cell.
Identifier: GO:0098686
Parent terms: is a neuron to neuron synapse
Aspect: cellular component
Evidence codes: EXP inferred from experiment; IDA direct assay; IEA electronic annotation; IEP expression pattern; IMP mutant phenotype; ISO sequence orthology; ISS sequence or structural similarity

Genes annotated directly (31):
- Anks1b (ankyrin repeat and sterile alpha motif domain containing 1B): is active in, IDA PMID:20575057
- Bsn (bassoon (presynaptic cytomatrix protein)): is active in, IDA PMID:10340516; IDA PMID:9679147
- Calca (calcitonin-related polypeptide alpha): is active in, IDA PMID:9383204
- Cdh9 (cadherin 9): is active in, ISO | located in, ISO
- Ctnnd1 (catenin delta 1): is active in, IDA PMID:12727444
- Epha7 (Eph receptor A7): is active in, IDA PMID:26780036
- Gabra6 (gamma-aminobutyric acid type A receptor subunit alpha6): is active in, IDA PMID:8613776
- Grin1 (glutamate ionotropic receptor NMDA type subunit 1): is active in, IDA PMID:23159309
- Grin2b (glutamate ionotropic receptor NMDA type subunit 2B): is active in, IDA PMID:23159309
- Grin2d (glutamate ionotropic receptor NMDA type subunit 2D): is active in, IDA PMID:23159309
- Grin3b (glutamate ionotropic receptor NMDA type subunit 3B): is active in, IDA PMID:23159309
- Igsf8 (immunoglobulin superfamily, member 8): is active in, EXP PMID:33057002; IDA PMID:33057002
- Lrrtm2 (leucine rich repeat transmembrane neuronal 2): is active in, IDA PMID:19285470; IEP PMID:19285470; IMP PMID:19285470
- Mal2 (mal, T-cell differentiation protein 2): is active in, EXP PMID:20053882; IDA PMID:20053882; IEP PMID:20053882
- Ntm (neurotrimin): is active in, IDA PMID:12373100
- Rogdi (rogdi atypical leucine zipper): is active in, IDA PMID:29150638; IMP PMID:29150638
- Sh3gl1 (SH3 domain containing GRB2 like 1, endophilin A2): is active in, IDA PMID:11518713 | located in, IDA PMID:11518713
- Sh3gl2 (SH3 domain containing GRB2 like 2, endophilin A1): is active in, IDA PMID:11518713
- Shank2 (SH3 and multiple ankyrin repeat domains 2): is active in, IDA PMID:10414979
- Shh (sonic hedgehog signaling molecule): is active in, IDA PMID:22446553
- Slc16a7 (solute carrier family 16 member 7): is active in, IDA PMID:15749979
- Slc39a3 (solute carrier family 39 member 3): located in, ISS; IEA; ISO
- Slc6a9 (solute carrier family 6 member 9): is active in, IDA PMID:15749988
- Snap47 (synaptosome associated protein 47): is active in, IDA PMID:28751858
- Synpr (synaptoporin): is active in, IDA PMID:23312519; IMP PMID:23312519
- Syt1 (synaptotagmin 1): is active in, IDA PMID:7298720
- Syt12 (synaptotagmin 12): is active in, IEA; ISO | located in, ISO
- Syt7 (synaptotagmin 7): is active in, IDA PMID:11395007; IEP PMID:11395007
- Tnr (tenascin R): is active in, IDA PMID:11598921
- Vamp7 (vesicle-associated membrane protein 7): is active in, IDA PMID:14596849; IEP PMID:14596849
- Vti1a (vesicle transport through interaction with t-SNAREs 1A): is active in, IDA PMID:10908612; IDA PMID:12067063; IEP PMID:12067063

Genes annotated directly: is active in, ISO (27):
Ctnna2, Efnb3, Adcy8, Pdyn, Rapgef4, Akap7, Ptprd, Gper1, Ywhaz, Stxbp5, Capzb, Syt9, Bdnf, Rnf19a, C1ql3, Afdn, Sumo2, P2rx3, Fmr1, Grik5, Dtnbp1, Slc30a3, Grik4, Nectin3, Adcy1,
Napepld, Unc13b

Genes annotated directly: is active in, IEA; ISO (11):
- Bace1 (beta-secretase 1)
- C1ql2 (complement C1q like 2)
- C9orf72 (C9orf72, member of C9orf72-SMCR8 complex)
- Cacng2 (calcium voltage-gated channel auxiliary subunit gamma 2)
- Calb1 (calbindin 1)
- Ephb2 (Eph receptor B2)
- Gnai2 (G protein subunit alpha i2)
- Grik2 (glutamate ionotropic receptor kainate type subunit 2)
- Lnx1 (ligand of numb-protein X 1)
- Nectin1 (nectin cell adhesion molecule 1)
- Prkar1b (protein kinase cAMP-dependent type I regulatory subunit beta)
